Organism: Caenorhabditis elegans
Source: WormEnrichr library Coexpression Predicted GO Biological Process 2018
Set type: genes predicted for the term from their co-expression with genes already linked to it

Genes (85):
acr-19, acy-1, afd-1, ags-3, bug-1, cal-4, cbp-1, ccb-1, che-12, che-3, ckk-1, cmk-1, crh-1, crtc-1, daf-2, dsh-1, dyf-6, eat-16, egl-9, emre-1, epg-7, F23C8.13, F36D4.4, F41C3.8, fos-1,
frm-1, gar-3, gcn-2, gcy-34, glc-4, hmr-1, ksr-1, ldb-1, let-363, let-526, lgc-30, lgc-38, lgc-55, lin-59, lrk-1, magi-1, mapk-15, mec-2, mod-5, nca-2, ncl-1, nimk-1, npr-23, nsy-1, obr-3,
osm-3, pac-1, pqn-80, ptp-3, pxf-1, rcan-1, rga-6, rpm-1, rrf-2, sad-1, sax-1, sax-7, ser-5, set-16, snf-11, sol-1, ssl-1, tag-180, ten-1, timp-1, tol-1, trr-1, twk-13, twk-43, twk-48,
unc-103, unc-41, unc-70, unc-73, unc-75, unc-93, vhp-1, wht-1, Y42A5A.1, zfp-3

Gene set: endosome organization (GO:0007032)
